# nicotinamide riboside transmembrane transporter activity

Organism: Candida albicans SC5314
Source: Gene Ontology annotations
Aspect: molecular function
Evidence codes: IBA biological aspect of ancestor

Enables the transfer of nicotinamide riboside, which is a pyridine-3-carboxamide covalently bonded to a ribose sugar, from one side of a membrane to the other.

Genes annotated directly (1):
- CAALFM_C400680WA (nucleoside transmembrane transporter): enables, IBA

Identifier: GO:0034257
Parent terms: is a nucleoside transmembrane transporter activity
